# oxidoreductase activity, acting on the CH-OH group of donors, oxygen as acceptor

Organism: Xenopus tropicalis
Source: Gene Ontology annotations
Aspect: molecular function
Evidence codes: IEA electronic annotation

Catalysis of an oxidation-reduction (redox) reaction in which a CH-OH group acts as a hydrogen or electron donor and reduces an oxygen molecule.

Genes annotated directly (1):
- LOC101733882 (L-gulonolactone oxidase): enables, IEA

Further genes annotated to more specific terms (2):
hao1, hao2

Identifier: GO:0016899
Parent terms: is a oxidoreductase activity, acting on CH-OH group of donors
Child terms with annotated genes: D-arabinono-1,4-lactone oxidase activity (1); (S)-2-hydroxy-acid oxidase activity (2); L-gulonolactone oxidase activity (1)
